Organism: Danio rerio
Source: FishEnrichr library Phenotype GeneRIF Predicted zscore
Set type: genes predicted for the term from their co-expression with genes already linked to it

Genes (75):
ackr3b, ajuba, akt2, alcamb, amotl2a, arf1, boc, cdh2, cdon, cemip2, col18a1a, col1a1a, col1a1b, col4a5, col4a6, creb3l2, cxcl12b, dld, dlx3b, epha4a, ephb4a, ephb4b, fbn3, fgf3, fgfr1a,
fgfr2, frem1b, frem3, fzd2, fzd7a, gfpt1, gli1, gli2a, gli2b, gpc4, hmcn2, id1, igf2bp1, ism1, itga8, itgav, krt8, lama1, lama5, lamb1a, lfng, naca, net1, nog1, notch3,
nrarpa, ntn2, pard6gb, pes1, plod1a, ptch2, rab11a, sec31a, serpinh1b, smarca4a, smo, sox9a, sp9, sulf1, tfap2a, tfap2c, tp63, vangl2, vclb, vwa2, wls, wnt5b, yap1, ybx1, znf503

Gene set: cartilaginous joint
